# Wolf-Hirschhorn syndrome

Organism: Homo sapiens
Source: GenCC gene-disease validity submissions

Genes (1):
- NSD2 (nuclear receptor binding SET domain protein 2): definitive (autosomal dominant, Illumina) PMID:9618163 PMID:19483677

Identifier: MONDO:0008684
